Regulator: Tnfaip3 (tumor necrosis factor, alpha-induced protein 3)
Species: Mus musculus
Database: RegNetwork

Targets (25):
Ikbke, Ikbkg, Itch, Med16, Nfkb1, Nfkbia, Nfkbie, Nfkbiz, Ripk1, Ripk2, Rnf11, Ssbp2, Ssbp3, Tax1bp1, Tbk1, Tnf, Tnfaip3, Tnfrsf1a, Tnip1, Tnip3, Traf1, Traf2, Traf6, Ube2d3, Ube2n
